Set: hsa-miR-3167
Species: Homo sapiens
Database: Harmonizome dataset TargetScan Predicted Nonconserved microRNA Targets
Link: http://www.targetscan.org/cgi-bin/targetscan/vert_70/targetscan.cgi?mirg=hsa-miR-3167
Set type: microRNA
Association: target gene-microRNA associations predicted using nonconserved miRNA seed sequences
Measurement: association by computational motif search

Genes (457):
WNT5A, ZNF322P1, WDR72, INPP4B, LOX, TM9SF3, PRKACB, CEP20, DENND1B, LIPJ, RBIS, ZNF579, VIM, CASP6, TMEM230, NF1, SRSF1, CHM, DNAJC12, NUP43, CIBAR1, SYT14, KERA, DACH1, LOC100132146,
KRTAP5-9, CWF19L1, HDAC8, GRK5, GLOD4, S100Z, ZNF451, PRAMEF2, NCAPG2, RRAGD, ITGBL1, NUDT4, EPM2A, RTL3, GPR171, PCDHB4, ATOSA, CRYBA1, LIX1, TTC29, TPH2, OPRM1, MSRB1, ZKSCAN7, SESN1,
GYG2, TRMT13, PDZD9, RIMBP2, ACBD3, ZDHHC15, PRAMEF1, FBXL14, NRP2, ZNF773, GLRB, LMAN1, PHF11, ZNF615, GABRA2, DLGAP1, CEP85L, LOC400736, RCOR1, B3GLCT, SEPTIN10, LHX6, TNFRSF9, PRAMEF14, GPD1L,
ADAMTS14, MOB1B, ITGB2, DPP10, BACE1, DSCR4, NAP1L3, STYK1, TCP11L2, ASXL3, TCP11L1, RNF182, PKIA, MAGEA3, SLC15A4, MITF, MAGEA2B, SLC1A1, PNISR, OLFM3, FOXA2, MAGEA1, MRPS25, MAGEA2, MAGEA6,
MAGEA5P, MAGEA12, MMP20, LOC100533997, TSLIG2, DTNBP1, PPHLN1, GAPVD1, RC3H1, ZNF641, NTRK2, ARHGAP6, USP48, CYP1A1, ARID3A, PLEKHG2, TMPRSS11E, KANSL2, C9orf85, CD244, NUP160, ILRUN, CORIN, EMC1, STAG1,
ZNF286B, ADIRF, FBXO3, C9orf152, GALNT15, LONP2, DTNA, GNRH1, CSTF3, ZNF286A, FGF23, PALLD, FYB1, CCL11, THNSL1, COL6A6, PCYOX1L, PTGFRN, CBX1, SLCO1A2, RIMS2, ST6GALNAC3, CCDC50, MAB21L1, NACC2,
GOLT1B, DMAC1, ARF1, ADH6, REPIN1, ACAT1, ZNF571, SLC9A9, BNC1, COL3A1, CD22, AQP1, KAT2B, MRPS30, BLOC1S6, ZNF682, LRRC75B, PSTPIP2, YTHDF3, HOMEZ, GNAI1, CCDC32, ZNF786, B3GALT5, EHD3,
RGL2, SSR2, ETNK1, TMBIM1, VARS2, CUX2, ZNF143, GLYATL1, HGF, ZNF676, UGGT1, ZNF200, EDEM3, DOK3, NDUFB8, SERF1B, SERF1A, FEZ1, EIF2D, NALF1, INSIG1, ITGA5, GSPT1, KDM3B, AACS,
NCK1, UPP2, SUZ12, HDHD2, MGLL, ZNF549, ZNF519, PARG, GOLGA6D, SNCAIP, TTC17, PGPEP1L, FZD6, PTGDR, ST8SIA4, SNRPE, ATP6V0D2, GNG12, PAPLN, C22orf46P, ZNF146, VPS26C, LATS1, TMEM267, ZNF100,
WT1, WDR77, ZKSCAN5, MAEA, COA4, ASAP2, IFT74, USP32, FGD4, FKTN, PELI3, EMC2, PMP22, ZNF418, EFCAB12, EHBP1, ADRB3, TSPAN13, HRK, WNT4, C22orf39, ARFIP1, SLC19A4P, ZNF124, OSGEPL1,
KRTAP9-8, EPHA8, KRTAP9-2, ZNF776, MDGA2, ACER3, SAPCD1, FCRLA, WTAP, CALCOCO2, TINF2, DNALI1, BHLHE22, GGPS1, CD9, TRAPPC3, RFT1, GPR63, HMGXB4, ANKRD28, BABAM2, DYRK1A, ZNF708, SOWAHA, XKR4,
INSYN2B, RAB18, NSD1, ATXN7L3B, TUBAL3, EML6, INTS6, LILRA6, USP38, GLUD1, DDHD2, CBL, ZYG11B, CTSC, ZNF493, MFN2, NCAPH2, MTF1, TAOK1, SLC2A4, ZNF781, NEMP1, TRIM16L, TIPE3, SMAD7,
EFNB2, PDE1B, KIFC3, CDS1, SLC30A6, TGM4, XKR8, WASF3, DLD, FOXR2, TBCK, PRKCQ, ANK2, RNF175, FLNB, ZNF80, MICU3, CYP51A1, PGRMC2, PLEKHM1, STAC, SLC32A1, B3GNT2, TXK, DAP,
ANTXR1, HS6ST2, F5, SH3BP2, CDCP1, SUPT4H1, GINS1, HOXC8, SYNPO2, CRISPLD1, MEX3C, ELF5, TFF2, GCOM1, KCNMB1, TRIM16, FLII, ADAMTS17, UGT3A1, DDX10, GLUD2, CLDN16, RPAP3, CALCRL, SLCO4C1,
STMND1, WDR59, KLHL41, SMIM7, CLEC14A, YWHAZ, USP6, CACNA2D4, MESD, RNF113B, LRIT2, PSMA2, QRSL1, CCDC47, GRK3, SSH2, FBXL17, ZNF112, DCLK1, ZNF257, BTN3A1, TMEM41B, GTPBP10, KPRP, SULF2,
SYNCRIP, RTL4, GAD1, CDHR1, SPATA6, TMEM52B, CSF2RB, FLT1, PTPN22, PDYN, SMARCA1, ZNF596, CRTC1, ZNF791, ASB5, ZNF721, KATNBL1, AZIN1, NFX1, FMOD, ZNF566, NLGN4Y, CSF1, CAPN2, MGAM,
MAGI3, SPTSSA, SLC22A2, NLRP9, FLJ44635, ZNF555, FFAR2, MAP7D3, C11orf58, DNAJC6, PSMA1, DNM1L, REEP3, LILRA5, REEP1, COL21A1, ZNF616, ZBED1, NAALADL2, DENND1C, FANCD2, GPT2, ZNF514, RASSF6, CDKN2B,
TTC9, SASH3, USP36, DISC1, GBP3, ZZEF1, OTUD4, ZBP1, GABPB1, NEURL1B, GTF2F1, ALG9, RPP38-DT, PADI3, RAPGEF2, WDFY2, S100A7A, PACSIN2, MTMR4, EPHA3, CHIC1, KIN, MSRA, ANGPT1, ARCN1,
PTPN2, KIF5C, IFIT5, CARNS1, NETO1, BRAT1, USP16
